Organism: Homo sapiens
Source: miEAA, NPInter precursor

microRNAs (2):
- hsa-mir-181c
- hsa-mir-181d

microRNA set: NONHSAG026440
